fanconi anemia
Homo sapiens, Enrichr library OMIM Disease

Set type: genes associated with a disease
Resource: http://www.omim.org/downloads

Genes (13):
BRCA2, FANCB, PALB2, FANCD2, BRIP1, FANCG, FANCC, FANCF, FANCE, FANCA, FANCM, FANCL, FANCI
